# Brd4 (bromodomain containing 4) (part 4 of 5)

Organism: Mus musculus
Source: TFLink, small- and large-scale evidence

Targets, continued:
Hps1, Tmem14a, Spast, Clps, Edc4, Srebf1, Rsl1, Calb2, Nhs, Pole4, Otub1, Adcy7, Dclre1c, Slc20a1, Dlg2, Strn, Slc43a2, Pogk, Gm27029, Slc27a6, Aprt, Nucb1, Pipox, Hs3st4, Rabggtb,
Pdhb, Numbl, Thap1, Trbv5, Spcs3, Rab40c, Natd1, Ctbp2, Sox8, Slc4a2, Map7, Vhl, Cidea, Luzp2, Tbcel, Mideas, Paqr5, Ubox5, Tyw5, Cyp2c54, Rbm15b, Pold3, Klrb1f, Samsn1, Use1,
Gnas, Mgat4a, Gcdh, Top3b, Atp7b, Nfkbib, Drc4, Rabl6, Wdr38, Abcc8, Clpsl2, Nos1ap, Dnajc27, C1qtnf4, Bend5, Zfp346, Arhgef19, Mctp1, Mrap2, Cfap300, Lrrd1, Klf4, Espnl, Spag9, Abtb1,
Slc7a2, C2, Slc66a1, Gdf11, Nucb2, Rab3il1, Mybbp1a, Ndufa10, Epop, Tcf19, Dipk1c, B3galt6, Tvp23a, Nacad, Ttc32, Lig3, Pafah1b3, Supt16, Col4a5, Nhp2, Six2, Ngef, Iah1, Mrpl49, Daglb,
Gng13, Ppie, Trim27, Traj5, Ubxn10, Ppat, Tceal9, Nop14, Nck2, Mob3b, Ska3, Gm8113, Zfp580, Pcdhb6, Serpina1c, Mpzl1, Insyn2b, Ffar1, Dcun1d5, Pik3r1, G2e3, Ppfibp2, Wdr45, Bsdc1, Trim63,
Ndel1, Zfp518a, Mcat, Csn3, Daxx, Dpys, Zfp672, Lgmn, Syt10, Rab37, Hoga1, Wbp4, Zfp398, Gpd1, Gpkow, Kif20a, Lrrtm2, Fxr1, Tas1r1, Mrpl22, Med14, Kcnq4, Arhgap21, Fzd9, Aldh1a7,
Cdk14, Folr1, 2200002D01Rik, Rbfa, Plet1, Supt3, Hk2, Ube2o, Hsd3b7, Dedd, Frs3, Smad5, Gpatch2l, Sall2, Hcls1, Crabp2, Alpk3, Amigo1, Sall3, Pnma5, 4933427D14Rik, Arhgap29, Yes1, Gpr3, Mcidas,
Dctn1, Rbm6, Tyw1, H2-M5, Tox, Dctn2, Asb18, Mrps21, Lonrf1, Igf1, Mpped2, Hmgb2, Mbd2, Capn15, 4931422A03Rik, Tbx4, Gdf9, Kif3a, Gm28043, Hells, Ccdc42, Trp53inp2, Esp8, N4bp2l2, Lrp3,
Niban1, Kif5a, Psenen, Klf3, Tmem245, Msl3l2, Edn3, Zfyve19, 4933430I17Rik, Hnf4a, Lax1, Cdc37, Carmil2, Mon2, Thpo, Ube2j1, H2ac21, Sstr4, Ewsr1, Unc93b1, Plgrkt, Moxd2, Camsap2, Timd2, Stat6,
AI987944, Pms1, Usp35, Gm10699, Syndig1, Lgi2, Rims3, Ubl4a, Gstm5, Gm14412, Cct6b, Wnt11, Agxt2, Zfp148, Rdh16f2, Vpreb1a, Wnk2, Map4k5, Asb5, Cyp2c37, Srprb, Ighv15-2, Kcnj13, Dpagt1, Pcolce2,
Zc3h15, Cdc6, Dusp9, Rsf1, Fam3c, Wdr17, Kif15, Tgif2, Notch4, Sdr9c7, Cyp11a1, Gpr119, Paqr4, Anpep, Chchd2l2, Rigi, Upp1, Elp1, Spindoc, Polr2i, Cd300ld, Ap3m1, Bik, Ppp6r3, Cib2,
1810024B03Rik, Shank1, Gm16253, Pfdn4, Cdr2l, Cep68, Myf6, Il22b, Bpifc, Sparcl1, Akr1e1, Il1r1, Pde6g, Hgs, Xpr1, Usp11, Spdya, Clp1, Tmed9, Arhgap10, Cars1, Atp5mg, Ugt2a3, Copa, Clic5,
Tmem192, Scin, Cyth4, Mup18, A1bg, Dgat2, Zfp961, Rida, Ifih1, Igdcc4, Eda2r, Coq9, Nek8, Aqp5, Wdr82, Zfp804b, Gper1, Lsp1, Cdkn3, Trabd, Acyp1, Tob2, Vars2, Ceacam1, Gm9903,
Glod4, Ppp2r2a, Ikzf5, Gm10384, Fndc3c1, Saraf, Tvp23b, B3gnt2, Cpt1a, Mib1, L3mbtl2, Pcdhb18, S100a11, Mmp17, Zfp607b, Zfp449, Tet2, Selenot, Taok2, Tlr4, Tmem87a, Lgalsl, Ca8, Rln1, Lypd3,
Megf8, Nans, Csnk1g1, Iqcg, Cldn12, Deptor, Phf21a, Pigyl, Thbs3, Zfp628, Dennd2a, Or4x6, Lhx3, Zfp90, Rpl22, Ccdc186, Prss36, Msh2, Tbkbp1, Rab39a, Esd, Cox11, Il21r, Trim24, Pabpc4,
Abca14, Psmd7, Zfp579, Mxd4, Fsd1l, Cd8b1, Meiosin, Noxa1, Gypc, Chac1, Fbxo32, 4930513O06Rik, Nsd2, Wfdc21, Josd2, A4galt, Fastkd1, H2-Eb1, Mme, Fign, Ccn4, Dnaja1, Amot, Prkd2, Fam229b,
Ager, Nwd2, Shc2, Utp14a, Ror1, Rnls, Psma1, Nherf1, Gap43, Cep72, Vcf1, Bmper, Ppp1r3b, Fbxo30, Sh3bp2, Slc38a3, Gm14496, Hibadh, Raf1, Foxl3, Lratd1, Tfpt, Pwwp2b, Cdk5rap2, Fbxw7,
Kifc5b, Rgsl1, Itm2b, Krtap28-13, Lhfpl7, Trdn, Gm10645, Ahdc1, Ptger4, Nfil3, Sbds, Rpl4, Nrg4, Mix23, 1700013H16Rik, Asxl1, Rab2a, Sucnr1, Cryge, Mmp27, Akt3, Cnpy1, 1700012B07Rik, Tefm, Filip1,
Otud5, Cdk17, Adap1, Dpyd, 2310061I04Rik, Gys2, Med13l, B4galt2, Rpusd2, Trim11, Urb2, Shisa5, Sack1b, Plppr3, Apol8, Prss40, Shc3, Fubp1, Ddost, Phgdh, Tex264, Lztr1, Igkj3, Cks1b, Dchs2,
Sirt6, Prkcz, Mtmr12, Dixdc1, Adam30, Ffar3, Desi2, Ankrd16, Aldh1a1, Prr16, Iglj3p, Nr1h2, Exosc4, Gbp6, Ubr2, D16Ertd472e, Sdad1, Txnl4b, Trbv13-3, Cd302, Snrnp200, Atxn3, Ptgr1, Fkbp11, Baiap3,
Polr2b, Tal1, Ptcd2, Saysd1, Stxbp6, Tbx21, Slc36a4, Ncln, Nme4, Mtnd6, Ccbe1, Dhx29, Arhgap6, Ccdc12, Kcnh6, Zfp442, Ppig, Yae1d1, Dctpp1, Ndufa5, Zscan5b, Bag1, Fam76b, Ctu2, Tbx15,
Hmgcr, Lipg, Gm21981, Cdh23, Setd1b, Ep300, Trappc2, Arrb1, Ctdspl, Rab34, Pou6f2, Syngr1, Slc45a4, Adh1, Pkhd1, Foxd2, Qprt, Zbtb21, Gchfr, A430033K04Rik, Map3k2, Mansc4, Psg19, Vac14, Traj3,
Fxn, Slc22a22, Eif3f, Arg2, Fam110d, Cimap3, Ift122, Suz12, Ttc21a, Kansl2, Gusb, Sez6l2, Zpbp2, Itfg1, Tgfb2, Nedd1, Rnf5, Zbtb14, Trim67, Cdc23, Spata6, Polrmt, Lpin3, Chd6, Mroh8,
Phkg1, Anxa3, Ndufa9, Arhgap1, Bcar3, Fimp1, Psmc3ip, Or10p22, F2rl3, Ramp2, Cog2, Setd3, Spag4, Ucn, Gdf1, Tdrd5, Ppp1r15b, Antxr2, Wrnip1, Osbpl1a, Tgds, Tceal3, Swi5, Dmtn, Nop53,
Scg3, Zfp990, Arhgef38, Asic3, Kctd3, Fibcd1, Abca7, Rbl1, Tnfrsf13b, Vmn1r4, Kcnmb3, Fen1, Anapc11, Dmrt2, Tbc1d10a, Cwf19l2, Mea1, Prkab1, Marchf9, Ptpn13, Gm43738, Adra2b, 9130008F23Rik, Sorl1, Pcdhb11,
Taf6l, Nedd8, Zfp1006, Tfr2, Catspere2, Spata24, Faf2, Zfp959, Xylt1, Ints6l, Cramp1, Gigyf1, Tmem127, Zfp11, Casq1, Gar1, Vgll3, Ighj1, Prmt9, Cdkl4, Clasp1, Alkbh8, Ercc6, Ptpn9, Ubxn1,
Ptma, Ptp4a1, Tkfc, Bche, Epb42, Fech, Trpa1, Ighv5-2, Nes, Ankrd23, 4930469K13Rik, Synpo, Mpp4, Clpp, Pxn, Klk1b16, Cpox, Cidec, Rabgef1, Prkx, Tmed8, H2ac25, Cntnap5b, Svs4, Atg7,
Hmx3, Cyp2r1, Trim80, Ccl2, Tiam2, Dusp26, Plk5, Pgap1, Cldn19, Odam, Gpr87, Or5d43, Ccl7, Adam15, Gja3, Pla2g15, Mybpc3, Tmem33, Gys1, Magee2, Zmynd8, Dab1, Ano5, Ywhaz, Psrc1,
Ndufab1, Il17f, Cplane2, Rnf149, St3gal4, Maf1, Nfx1, Ptpra, Chmp4b, Hagh, Snrk, Rsad1, Esrrg, Ldaf1, Zmym4, Copg2, Sec22a, Znrf2, Tmem116, Orc2, Kctd18, Macrod1, Med18, Slc25a30, Fa2h,
Cactin, Gpc5, Gmcl1, Trpv2, Agap3, Nup85, Calr3, Gpr55, Cuedc1, Uchl3, Rara, Nap1l3, Sncb, H2-M10.2, Adam5, Psme4, Onecut3, Atat1, Frs2, Mcoln2, Bcat1, Slc45a2, Spart, Tars3, Aopep,
Trav8n-2, Sema4d, Mageb18, Utp14b, Me3, Cenpv, Adamts20, Gm5141, Naxd, Tcf24, Gch1, Flad1, Rnf13, Nr4a1, Sgcb, Il1rapl2, Coro1a, Ftl1, Mtf2, Scfd2, Gstp3, Nacc2, Traj45, Fsbp, Acp1,
Anxa9, Rnf185, Tomm5, Arhgef5, Nemf, Ipo8, Ift56, Prnd, Stk11ip, Plscr2, Aida, Smad6, Rps7, Eif2b3, Osr1, Sec14l5, Top6bl, Golga2, Hapln4, Sec14l4, Ptchd4, Paxbp1, Acad9, Dele1, Lamc1,
Asb8, Nnt, Mybl2, Nt5e, Ehbp1l1, Psors1c2, Six5, Sec24d, Lrp2bp, Ifi27, Fas, Asgr2, Sap25, Sarnp, Usp37, Hspa1b, Mrpl10, Sars1, Slc25a51, Gm5468, Rab8b, Ahctf1, Tbx19, S100a2, Nfat5,
Xrcc5, Fam204a, Mapda, Gtf3c4, Rnf214, Zfp853, Rpusd3, Spdef, Ttc22, Ddhd2, Atxn7, Pbxip1, Med4, Ntf5, Nat8f4, Tmem123, Nbr1, Rgs14, Rif1, Pin1, Fgr, Cep76, Mbd4, Zfp952, Il1a,
Mmaa, Adtrp, Rufy1, Sh2d6, Endou, Rassf4, Cd177, Lce1a1, Cyb561d1, Runx3, Ppid, Brix1, Ripor1, Or8h8, Lrp6, Uqcrc2, Igsf9, Mocs3, Pik3c2b, Slc35e1, Themis2, Ascl5, Tmem106a, Rabgap1, Nup50l,
Csdc2, Commd1b, Nrcam, Tulp2, Pdlim2, Neurl3, Rhod, Dusp28, Slc35h1, Megf6, Ttc34, Wdr47, Tmem120b, Tjp2, Cry2, Rprd2, Tmbim6, Ptprt, Prlhr, Akr1c14, Usf3, Krt8, Adrm1, Sec11c, Mtx2,
Wars1, Rbpj, Adam17, Tmem60, Smg6, Nploc4, Dynlt5, Smap1, Trim34b, Selenoh, Snx24, Usp22, Rab13, Dapk1, Ddx3x, Casp6, Dhx15, Dmrt1, Tram1, Tmem63c, Pycr1, Csn2, Naa20, Slc24a5, Mindy3,
Ripk3, Eif4e1b, Cyb5d2, Togaram2, Ogn, Scrt1, Lta4h, Zbtb3, Zfp954, Rflna, C1qtnf12, Ankrd54, Shbg, Pou6f1, Nek9, Bend6, Ankrd1, Zfp366, Islr, Siglec5, Slc47a1, Prcd, Cdc25a, Psmg3, Mapk8ip1,
Ccdc33, Prepl, Mtrr, Slc25a12, Orm3, Ccdc38, Tmem147, Larp4, Cep170b, Crlf3, Elavl1, Kcnk16, Tram2, Ddb1, Ptgs2, Eloa, Stk32a, Gm17455, Mettl2, Lims2, Fam131b, Pi15, Cps1, Tmem65, Hgf,
Il1rl2, 3110082J24Rik, Zfp600, Adcy2, Gabrq, Flt3, Pxylp1, Prkar1a, Lrp1b, Mamdc4, Alkbh1, Trp53rka, Ssx2ip, Serpinb9, Pigp, Pkn1, Ca3, Foxi3, Terb2, Ceacam20, Tmem200c, Nmrk1, Pcsk7, Enho, Adora3,
Phax, Galm, Gcnt4, Trim17, Met, Map10, Zfp951, Gpbp1, Crb1, Mgat5b, Hebp1, Tmem42, Ndufaf6, Kdm5c, Sgo2, Sgf29, Trp53, Col11a2, Lhx6, Stum, Mtif3, Ntng2, Mlxipl, Smok2b, Cd200r1,
Entpd7, Gm17490, Rnf41, Pou1f1, Strip2, Mrps28, Dazl, Dcp1a, Hes6, Tcaim, Ide, Epb41l2, Shkbp1, Hnmt, Ncf1, Trpc1, Fez2, Myom1, Ets2, Cpne2, Pgpep1l, Cox5b-ps, Or8g50, Hcn1, Nsd3,
Cchcr1, Rab33b, Tll1, Ccsap, Myo1h, Znrf4, Cd81, Mmp19, Cdc25c, Pter, Usp32, Oxa1l, Cdc16, Wbp2, Cand1, Angptl2, Cd40, Psmc5, Wdr53, Mc1r, Zfp60, Mnmip1, Sstr2, Gpr107, Ubr3,
Slc22a26, Otud3, Wnt8a, Ap2a2, Nr0b1, Gpr83, Cpq, Ikzf3, Mpz, Kcnip1, Srsf12, Klhdc8b, Jmjd4, Ccdc86, Arhgap9, Itih1, Tat, Tspan2, Gm29609, Iffo1, Stkld1, Mettl6, H1f0, Slc5a11, Alkbh6,
Gm3739, Sh3rf2, Zfp942, Snx27, Myom2, Fam222a, Hpgd, Rab4a, Pnliprp1, Abhd18, Pnrc2, Smco2, Rbmx2, Vwa7, Kat2b, Faap100, Tmem176a, Adss1, Ilkap, Fam170b, Cad, Traj35, Arid1a, Glrx2, Parg,
Fcsk, Sod1, Cyp4f15, Cux2, Anxa8, Ext1, Tnfsf4, Iqcf3, Olfml2a, Lrig1, Srgap3, Gphn, Rps12, Barx1, Abca2, Tcea3, Lypd5, Rnf32, Pmvk, Myo3b, Ccer2, Atxn7l3b, Dock4, Xkr5, Celf4,
Vsig10, Ess2, Upf1, Thrap3, Fbxw10, Ndrg2, Nkx2-9, Gpr153, Arap3, Cyp4a31, Irs3, Creb3l3, Sash1, Ints6, Pex11b, Dap, Add3, Or10ac1, Defb42, Fbxl8, Pip4p1, Srrt, Or8b3, Gm10392, Atpaf1,
Cse1l, Erc1, Sdf2l1, Gm527, Nsun3, Nol4, Klf10, Slc66a2, CK137956, Acadsb, 9330159F19Rik, Rxra, 2810021J22Rik, Slc30a9, Pak1, Kcnab2, Hspd1, Gimap4, Stimate, Dazap1, Mki67, Aoah, Ing5, Atxn2, Tspan31,
Tsc2, Slc35b3, Antxr1, Tfcp2l1, Trappc10, Agpat5, Coa4, Gm6871, Gm13090, Hoxc10, Apoc1, Pcbd2, Wnt1, Pccb, Hmbs, Slc35d3, Pcsk1n, Elk1, Homez, Foxh1, Acot1, Slc25a36, Serpina1b, Bloc1s5, Trim21,
Zfp410, Coro1c, Herc4, Zkscan7, Fate1, Itgav, Clint1, Arb2a, Clec4a1, Foxf1, Gprasp1, Zmiz2, Lsm8, Tamalin, Msi1, F2rl2, Rtn4rl2, Serac1, Mad2l2, Tecr, Coro2a, Adamts7, Meis1, Kncn, Usp44,
Hoxd8, Dnajb12, Epb41l5, Tmed7, Spi1, Rbm39, Zc3h8, Esp34, Marf1, Map3k7cl, Dkk1, Or14j9, Yy2, Hmgb3, Hectd3, Pttg1, Rdh10, Proser2, Rab33a, Wfdc1, Gtsf1l, Dvl1, Phf8, Slc71a2, Ddx27,
Tekt1, Araf, 1700020N01Rik, Calhm5, Mylk4, Nsf, Slc24a3, Cdkn1a, Zfp947, Insr, Poli, Krtdap, Amfr, Rab11a, Grid2ip, Qpctl, Add1, Scrn2, Snx6, 2310022A10Rik, Egln3, Acaa2, Rps5, Zfp595, Ehbp1,
Ing2, Ccl25, Ddx3y, Cops7a, Tardbp, Rhobtb2, Nsun7, Grin2d, Fcrl6, Shisa3, Kcnn4, Pdgfrl, Mindy4, Ticam1, Mettl4, Rragd, Cfap97, Agtr1a, Slc5a1, Nek7, Ppp2r3a, Arl4c, Dph2, Akr1c20, Twnk,
Tpm2, Leprotl1, Zfp938, Rin3, Pank2, Mcm2, Nlrp12, Rpl12, Pcolce, Spire1, Gm21969, Gng7, Ywhaq, Amigo3, Mcl1, Lrrn4, Nrm, Rilp, St3gal6, Bend4, C8g, Tktl2, Snrpf, Taf12, Majin,
Ivl, Ptpn5, Gzf1, Gm10782, Ddr2, Ces2e, Zfpm2, Gphr, Ikbke, Kcnb1, Apod, Iglj2, Chkb, Noc4l, Ush1g, Slco1a5, Adm, Psap, Myocd, Lypd8, Ifit1bl1, Pak6, Prss38, Ndufaf3, Mfsd1,
1810062G17Rik, Pla2g4e, Zfp157, Ccdc97, Rnf122, Mrpl27, Ubash3b, Rrbp1, Loxl4, Apobec4, Jam3, Cabp4, Nup107, Eif3m, Wfdc16, Rln3, Prpf40b, Tbl1x, Nudt9, Ears2, Sumo2, Ppara, Rpusd1, Pcbp3, AI182371,
Calu, Srsf5, Acrbp, Jdp2, F11r, Evl, Kirrel2, Pik3r2, Slc8a2, Atp5f1e, Ube2d2b, Adam32, Cxcl5, Nmnat3, Cimip3, Kcne3, Slc5a8, Gnpda1, Foxl1, H2-T23, Spink1, Rps19bp1, Pilrb2, Gstm1, Alg11,
Ddn, Jade3, Pmel, Trub2, Mob1a, Gm20390, Nptn, Klhdc3, Lancl1, Repin1, Tac1, P2ry10b, Ggta1, Usp36, Arid3a, P2ry6, Cetn4, Stox1, Dnaaf11, Ndufaf8, Git1, Prpf4, Top2a, Ptchd3, Gfra2,
Ccser1, Casp1, Rnf182, Rfx2, Dnajb14, Ptprd, Jund, Kif22, Ark2c, Prkra, Cct4, Vps16, Ttyh1, Myoz3, Asl, Cspg4b, Atp5if1, Or2z8, Rftn1, Adamtsl1, Atp1b3, Exoc2, Fndc5, Cttn, Trpm8,
Usf2, Tnk2, Atoh8, Rims1, Cfap54, Adgrf1, Ncor2, Dmrta1, Snx33, Zfp429, Krt42, Hcfc1, Atxn7l2, Ecscr, Zbtb12, Tmem130, Ctdspl2, Copz2, Ighv1-55, Rtf2, Rpl34, Ankrd34a, Klhl34, H2-Q7, Mtmr10,
Cnmd, Ifi27l2a, Rsad2, Lsm5, Ints2, Gstk1, Lmo4, Mustn1, Fdxacb1, Fat3, 1700019A02Rik, Abca16, Adcy10, Klhl6, Ctso, Entrep3, Srek1, Rps17, Patl1, Drap1, Stx18, Irf4, Or51a10, Acaca, H1f8,
Fam120c, Myl3, Ciart, Agpat1, Smc6, Prkar2b, Eif4ebp2, Kif2c, B3galt9, Crebzf, Alg2, Taf3, Nlrc3, Gm12258, Mb21d2, Acoxl, Xpnpep2, Mfn2, Cmah, Ormdl3, Cadm1, Rnf208, Prl8a9, Ighv1-74, Flot1,
Hipk1, Mns1, Atp2c2, Rhbdf1, Pim3, Atp6v0d1, Zpr1, H2-DMa, Glt8d2, Cysrt1, Gm10300, Akap1, Xirp2, Dscam, Slc10a2, Lhfpl4, Parpbp, Lrrc23, Slc28a1, Bin2, Rbpms2, Ldlr, Pigo, Ccdc25, Cdh5,
Zfp354c, Sparc, Hexd, Greb1l, Zfp58, Susd6, Lbhd2, Jsrp1, Zc3h14, Numa1, Ssbp4, Tex26, Itga3, Dnajc3, Prdm2, Sacm1l, Mef2c, Fbxw5, Mcrip1, Zfp764l1, Serpina1d, Gfra1, Tti2, Rps2, Gli1,
Cstdc2, Has1, Eef1a1, Prune1, 4930579F01Rik, Abca15, Phc3, Cfap20, Cenpn, Rheb, Grk2, BB019430, Ccng1, Lmnb1, Fcgr2b, Bfsp2, Cc2d2a, Rgcc, Tnfrsf11a, Aamp, Rps28, Pianp, Msc, Cyp2c50, Slfn2,
Fhip2b, Iqck, Wls, Mturn, Ttll11, Pou4f1, Actn4, Pigw, Vti1b, Il12rb2, Scap, Dnai1, Dnaja3, Cyp2d9, Arl14ep, Pik3c3, Dcdc2c, Hsd17b1, Sh3gl1, Uchl1, Trim58, Map1s, Thbs4, Pbrm1, Garem2,
Il2ra, Ttc16, Calr, Capn8, Dhdds, Ptpn18, Bend7, Atl2, Tcf7l2, Stx3, Cfap157, Tmem38a, Lurap1, Cdc20b, Saa1, Hypk, Scube3, Slc50a1, Rpl36a, Usp10, 1700001O22Rik, Slc66a3, Fam110b, Rgl2, Capza1,
Sstr3, Cpne4, Ptpre, Vrk1, Irgm1, Zfp248, Dnajb3, Cdk16, Dgcr2, Bpifb5, Slc25a4, Trim28, Palld, Rsph1, Psmd9, Kif4, Zfp217, Anp32a, Septin6, Crtc2, Brf1, Cebpb, Ncbp2, 1700113H08Rik, Rpl35,
Dscaml1, Rtn4rl1, Fsip1, Irak4, Gna14, Irf9, She, Cope, Gabpb1, Mbnl2, Art1, Timm10, Ankrd48, Traj17, Epha5, Cplane1, Smc1a, Ct55, Tmem163, Disp3, Trmt44, Tnpo1, Myl12a, Naif1, Pde10a,
Phf13, Depp1, Dok3, Dnah11, Arid4a, Egflam, Pax8, Dlgap4, Dcaf12, Lrrc37, Eml4, Scube2, Llph, Cox17, Arl1, Emc4, Ppp1r2, Eid1, Tmem268, Caskin2, Atf5, Kmt2e, Ccdc85a, Nccrp1, Srgap1,
Nmt2, Pm20d1, Rpa1, Gpr141, Hoxc4, Olfm2, Lsmem1, Nubp1, Ttc1, Cenpf, Ints10, Rnf167, N4bp2, Slc10a1, Cd52, Wac, Nrros, Gm3252, 1700001K19Rik, Lyg1, Tex2, Susd3, Arhgdig, Nt5el, Cacng5,
Tymp, Ppdpf, Pkib, Srgap2, Ccdc34, Grin3a, Gna12, Nap1l2, Ppp1r12a, Pde4b, Acot12, Bnip1, Hhipl2, Exo5, Fhl2, Or13a21, Kcnip4, Clpx, Nat14, Tufm, Abcb1b, Sult6b1, Vps11, Dcst1, Fgf11,
Ulk2, Cbx2, Slc9a3, Mug1, Gm5134, Pdgfa, Lsg1, Mrps16, Cldn14, Sprn, Sik2, Ube4a, Axl, Grhl1, A630010A05Rik, Mylk, Sh3rf3, Sox13, Rfc4, Ryr3, Wnt7b, Or2b28, Reep3, Grb14, Prokr2,
Tm4sf1, Gfus, Psmd10, Shisa2, Pygo2, Kctd1, Ambp, Cd28, Dcun1d3, Steap2, Mis18bp1, Clip4, Zcchc10, Psd2, Polr3a, Snap29, Sertm1, Traj6, Mief2, Orc5, Sema4f, Cep20, Vmn2r90, Mef2b, Nr5a1,
P4ha1, Cxcl3, Aptx, Polr2c, Pbx3, Cdip1, Txn2, Amph, Mycbp2, Hsp90aa1, Chpf, Enc1, Tube1, Nmb, Nipsnap2, Ankrd27, Ubc, Mlip, Ap3d1, Cfd, Garin5b, Cebpzos, Rorc, Clk2, Xbp1,
H2-M10.1, Zkscan4, Fnip1, Gnl3l, Pcbp1, Clec10a, Htra4, Psmb1, Fmr1nb, Adm2, Rgs19, Id2, S100a13, Bdkrb1, Rab11fip2, Arhgef18, Tcim, Nlk, Mknk2, Trim65, Slc39a14, Pex7, Ccdc148, Col6a3, Sgsm2,
Kif3c, Ttll3, Spr, Gatb, Impdh1, Rbm12, Mx1, Siglec1, Gm17174, Gpsm1, Zfp593, Gzmk, Dbnl, Dbr1, Slc25a24, Ccnd3, Tssk1b, Hps4, Krabd5, Cd55b, Ly6e, Ankrd13a, Clec3b, Adamts8, Tmem274,
Miip, Cog4, Mapk12, Drd2, Emx2, Unc13b, Smtnl2, Flywch2, Myh7, Carnmt1, Akap7, Ufl1, Prickle1, Gsta1, Pml, Gask1a, Muc5b, Fam43a, Acer2, Pld1, Dhx58, Slc6a4, Chchd10, Gle1, Scyl2,
Sigirr, Igfbp3, Zfp280d, Slc5a4a, Rhob, Vmn2r12, Cfap57, Tstd1, Mical1, Pnma1, Psma6, Nkain4, Reep1, Dcun1d4, Zfp663, Bcl10, Treh, Nol12, Mkrn2os, Pkhd1l1, Arfgap2, Terf2, Bcan, Mtbp, Mapkapk3,
Hspa9, Rgs16, Barhl1, Castor1, Rasl11b, Atosa, Aspg, Serf1, Casp4, Zfp30, Nup188, Plpp1, Tnpo2, Pnisr, Hap1, Limch1, Zfp936, Rps16, Xiap, Stt3a, Abhd14a, Vps13d, Pink1, Bnip3, Dph1,
Mbtps2, Leng9, Klhl24, Grb10, Gm11992, Cmtm6, Vmn1r1, Odad4, Trappc6b, Lrrc20, Gabra2, Nfkbie, Stox2, Cwc15, Poc5, Ppm1f, Agbl5, Ppp2r5d, Slc25a10, Cabp1, Pfkfb3, Adipor1, Erlin2, Bhlhe40, Fam186a,
Prdm1, Myct1, Dcaf13, Best2, Kdm4a, Robo4, Zkscan8, Gemin4, Tent4b, Opa1, Mta1, Svbp, Ada, Tmcc2, Pcbp4, Trav14-3, Zfp612, Foxo3, Zdhhc13, Rab31, Acsl6, Lrrc49, Adam11, Lmbr1, Tpp2,
Tnrc6c, Sipa1l3, Cldn23, Mab21l3, Serpinc1, Ocrl, Paqr8, Atg5, Pdlim3, Idh3g, Zfp804a, Ttc19, Cyren, Slco5a1, Plekhm1, Cspp1, Pcdhb20, Rtn3, Plxnb1, Kcnt1, Cep78, Prr14, Plin3, Dcun1d1, Epb41l1,
Fam227a, Nkx3-2, Cstf2t, Sdr16c6, Pop4, Spats2l, Proca1, Eea1, Kcnh2, Tor4a, Uqcrq, Dnm3, Hacl1, Nat1, Mrps18b, Anxa7, Lyrm2, Ebag9, Pebp1, Pglyrp4, Gfm2, Bop1, Inava, Wrap53, Nfatc2ip,
Anks6, Sh2d4a, Ctnnal1, Disp1, Bcl2a1c, Cnn3, Fcgbp, Klhl3, Cyp2e1, Sptbn1, Klkb1, Snrnp25, Phyhd1, Mcpt8, Igf1r, Uchl4, Rbm38, Pcdha4b, Map3k11, Cetn3, Zswim4, Fam89b, Dguok, Klhl10, Glrx5,
Fnta, Ly6m, Clec4n, Spock1, Lpcat1, Tulp4, Fbrs, Hdac9, Bst1, Golph3l, Pde1b, Fgf20, H2ac22, Herpud2, Tmem120a, Fbxo48, Ep400, Ucp3, Stub1, Fut8, Tpi1, Ccna1, Cyp4x1, Orai3, Efna2,
Phkb, Tshr, Scx, Rdh11, Mybpc2, Stap1, Trmt11, Zfp174, Nog, Gjc2, Rnf141, Lrrtm3, Ss18l1, Slc25a3, Aloxe3, Hcrtr2, Slc25a45, Apba1, Eif3d, Pcca, Tpst2, Stxbp2, Impact, H2-Q1, Gm12728,
Rnh1, H4c1, Zcchc7, Ube3c, Zfp574, Tmem50b, Prkci, Brf2, Strbp, Rtel1, Cxcl2, Trbv12-2, Htr2b, Kctd4, Cdk4, Upk1a, Fam228a, Hps5, Gabarap, Cmtm8, Bcl2l15, Fam241b, Casp12, Dnmt1, Tas2r123,
Sirt5, Hsd3b5, Gpr132, Sybu, Trbj2-5, Cacna1h, Tceal5, Mtmr14, Dhx37, Or8b39, Eno3, Agtr1b, Stx6, Eml2, Necap2, Klc4, Cd248, Tex9, Lrriq3, Sirt4, Ostf1, Chd4, Zfp865, Ppp1r16a, Or1e21,
Ippk, Synm, Rcc2, Gtf3c6, Trib3, Rpl5, Ube2e3, Mcemp1, Ptprz1, Tagap1, Pla2g4d, B9d1, Noc3l, Angptl1, Tnfsf11, C8a, Gsta5, Slc9d1, Sh3glb1, Tbr1, Odad3, Tulp3, Mdm4, C1d, Asrgl1,
Rasgrp4, Nkx1-1, Smim20, Hnrnpa3, Gm10715, D630036H23Rik, Cyfip1, Arf4, Cfap97d1, Mapk15, Polr2j, Tmem171, Casp7, Sema3c, Gsta2, Dcaf11, Ccne1, Gm10778, Shc4, Atxn2l, Cdk13, Edaradd, Gm21974, Mpst, Trpm2,
Zfp408, Klrc2, Atp5pd, Xcr1, Arhgap32, Morn1, Tigar, Chst2, Fgf16, Rbm7, Aamdc, Ube3a, Oprm1, Kpna2, Spata20, Lhx8, Smim22, Srsf4, Gpr139, Gm43191, Ogfod1, Rabep2, Extl1, Zfp219, Adra1d,
Lbhd1, Ear10, Sgca, Eif4ebp1, Alas1, Mus81, Shoc2, Klf17, Sim2, Mtmr9, Nod1, Jaml, Foxk2, Tcaf3, Mrpl18, Acta1, Cd79b, Smtn, Gm12353, Nudt1, Mrps26, Fgd6, Taf13, Vsx1, Bmp8b,
Zfp799, H2bc3, Zswim5, Acacb, Traj24, Inmt, Snrpd3, Fasn, Dnai4, Mrfap1, Fam13a, Nln, Lmf1, Hdac7, Aarsd1, Eya4, Arhgap35, Azin2, Smc1b, Slc16a1, Card6, Gnaz, Ruvbl1, Adgrf2, Myo7a,
Ocel1, Mzf1, Scgn, Pcyt2, Dmkn, Mettl17, Tm9sf2, Zfp418, Slc25a14, Umad1, Nae1, Nup153, Soat1, Grin2b, Zfp451, Rnf44, Tnik, Bpnt1, Htr6, Tbx18, Fam167b, Mrgprf, Phf23, Niban3, Hck,
Clic1, Hsf2bp, Nrg1, Gpr160, B4galt6, 4930523C07Rik, Cyp46a1, Chchd6, Sertad1, Nus1, Champ1, Nrp1, Arhgef7, Rab38, Tamm41, Ilf2, Rasal1, Bcorl1, Vta1, Cenpu, Zmym6, Ddx59, Apobec2, Spata31e2, Ncapd2,
Cpxm2, Kansl1l, Mast1, Csf2ra, Dynll1, Fcor, Adgrf5, H1f9, Zic3, Ppp1cc, Rab6b, Afap1l2, Sh2d3c, Pofut4, Prpf38a, Copb1, A530016L24Rik, Ephb1, Sgta, Cbarp, Igsf6, Aldh3a1, Upk3b, Cul9, Zfp94,
Serpinb3a, Zfp36l1, Sack1e, Ly86, Hkdc1, Trim25, Dtx3l, B3gnt7, Ccnk, Prmt5, Ints4, Sigmar1, Heatr3, Was, Ifitm5, Golim4, Ccdc187, Cyp27a1, Mast3, Aldoart2, Cfap65, Ect2, Gpr108, Tars2, Pet117,
Trem3, Syt15, Meis2, Ddx60, Cabyr, Mad2l1bp, Mid2, Itpripl1, Coq7, Arl6ip6, Trav6n-6, Zfp458, Gnpda2, Klhl13, Tcfl5, Itprip, Ppox, Tgfbrap1, Zp3, Cdkl3, Klhl22, Cpn1, Mcrs1, Mfap1b, Atpsckmt,
Smarcc1, Gulo, Lgr4, Hoxd13, Bdh2, Eif2b4, Traj40, Cfap206, Pax9, Pgm5, Chsy3, Rpl31, Tmem43, Rlf, Ceacam3, Mettl1, Fer1l5, Unc5a, Gpha2, Pisd, Ifitm7, Ocm, Ssr3, Polr1has, Ldlrap1,
Rmp64, Susd4, Mrpl40, Uchl5, Cbx5, Ago4, Rpl13a, Mchr1, Dmrtc2, Nipsnap3a, H1f4, Sack1d, Timm8a2, Zic4, Eya3, Prex2, D7Ertd443e, Mrpl52, Rasgrp1, Zfp566, Tspo, Esyt1, Triqk, Zcrb1, Gjb2,
Atp2b4, Nek1, N4bp2l1, Gm10719, Tmem201, Pole2, Tas1r3, Ttc12, Agbl2, Chmp7, Rps23rg1, Pias1, Zfp326, Sp140l2, Pah, Sppl3, H2bc27, Ephb2, Syne1, Efhc2, Gsto2, Tbx5, Glipr1l1, Arhgap12, Ccdc124,
Phactr1, Taf1c, Eva1b, Map3k14, BC051019, Tmem234, Nxph1, Dpep3, Klf16, Gm28539, Tgfbr1, Fgf5, Tifa, Nenf, Il2, Tmc7, Ranbp1, Kmt5b, 4930544D05Rik, Foxp1, Sowahb, Prkg1, B430218F22Rik, Serinc2, Gosr2,
Luc7l2, Fn3k, Ints8, Dbndd1, Tmx1, Snu13, Tnfaip1, Mrpl41, Abhd3, Paip1, Olig2, Afp, Rasef, Nip7, Ces4a, Slc43a3, Lix1, Gstm2, Eif1ax, Bicdl2, Dusp10, Aspn, Rilpl1, Map7d3, Fancm,
Alpl, Ro60, Cenpp, Smad4, Prune2, Fgfbp3, Klf7, Chd3, Spag5, Traj37, Casp3, Smpdl3a, Aco2, Syde1, Prr13, Ip6k1, Zcchc9, Apol9a, Tnni3, Zfp273, Nkain3, Ces1f, Rpap1, Mphosph8, Myb,
Mindy2, Sec23a, Rbm11, Kat8, Mmgt2, Csta2, Masp1, Ikzf2, Nemp1, Phf2, Trappc2b, Lgals3bp, Fahd1, Tmem235, Wbp1, Abcf2, Cyp2c70, Ikzf4, Slc30a4, Ampd3, Armh4, Etv6, Ak9, Atf6b, Triobp,
Bcl2l10, Plscr3, Usp4, Gpalpp1, Ppp3cb, Tfpi, Actb, Paqr3, U2af2, Papss1, Insc, Ammecr1l, Hmx2, Pus7, Fpr2, Gm14190, Rab35, Epn1, Asic2, Gpc3, Bmp7, Egfem1, Shmt1, Dynlrb1, Trmt13,
Serinc3, Cyb561d2, Reep6, Dap3, Npy6r, Nhsl2, Nkd2, Scg2, Gpr152, Cibar2, Eif5a2, Myl6b, Klrg2, Pxmp2, Slc22a23, Smim35, Mdm2, Suv39h2, Ankfy1, Tap2, Mtg1, Slc13a5, Miga2, Gpr142, Plekhh3,
Zfp456, Sppl2b, Gins4, Ca6, Ramp1, Nsun2, Nanos3, Sumf2, Cnot6l, Srpx, Hmgcs1, Catip, Myorg, Chadl, Ulk1, Cadm2, Vamp8, Defb30, Klhl29, Slc23a2, Gas2l3, Tmem80, D5Ertd579e, Zfp202, Vamp2,
Mal, Mydgf, Sycp3, Fance, Nt5c, Doc2g, Slc47a2, Mroh2a, Fads2, Kxd1, Sbp, Dusp16, Ncaph, Igfbp4, Tmem14c, Ints14, Nelfb, Icam4, Tmem108, Mycl, Tm2d2, Bhlhe23, Paxip1, C1qc, Rbm14,
Tmem275, Nkx6-3, Polr1d, Mrps25, Banp, Slc6a7, Pde4c, Rgs1, Crispld1, Mapkapk5, Ccnc, Slc36a2, Gm44503, Ccdc82, Kdm6b, Smdt1, Tuft1, Amotl1, Ccdc181, Atp8b5, Pidd1, Gm10762, Sod3, Dhdh, Slc9b2,
Ly6g6d, Slc12a2, Snf8, Cebpe, Mxra8, Ogfrl1, Il2rg, Lxn, E2f4, Gm9996, Polr3k, Bcl2l1, Tuba1a, Lnpk, Ccl11, Zfp712, Spred1, Rit1, Tspan7, Ppp5c, Dtna, Myom3, Npas4, Hc, Krtap5-2,
Zic5, Ccser2, Nrbp1, Tmem260, Nsmf, Fchsd1, Tmem107, Mgll, Mt-Cyb, Commd6, Arhgef37, Tceal1, Imp3, Lrrc72, Dusp3, Maml2, Fuca2, Rcn3, Cers2, Pde1c, C1rb, Tnfrsf14, Zbtb4, Slc25a29, Rnf217,
Cd247, Cfap119, Iftap, Kdm4b, Hspb1, Gramd2a, Vrk3, Herc3, Map1b, Ezh2, Myd88, Zbtb48, Psmb9, Nsg1, Atp5f1a, Aipl1, Papolg, Pard3b, Tubb4b, Gm11149, Ptk6, Itih4, Slc4a5, Deaf1, Traj42,
Csad, Sfswap, Hdgfl2, Agpat4, Sox21, Bcl6, Ncaph2, Tmem106c, Hipk2, Amer3, Cdh10, Slc7a3, Map4, Rec114, Acap2, Cdc37l1, Cmklr1, Tnks2, H2-K1, Obsl1, Dusp12, Cyfip2, Ccdc138, Cct8, Rock1,
Coro2b, Erc2, Ccm2, Cul7, Pigh, Tecta, Samm50, Fnbp4, Slc16a2, Gm29094, Rab2b, Rtl5, Ift70b, Gimap8, Ppp1r36dn, Eprs1, Efs, 4930408O17Rik, Erbin, Tyw2, Dnajc6, Snx8, Cops8, Cd200, Nadk2,
Hadh, Rundc3a, Hnrnpr, Khsrp, Bmp4, Gba2, Cd86, Sntg2, Stard5, Nkx2-4, Prkcsh, Kifc1, Pgpep1, Hnrnpdl, Rpf2, Gnpat, Vamp3, Scrn1, Dnajc11, Vmn1r171, Vmn1r224, Arfip2, Gscdt, Dgkb, Zpbp,
Slc38a6, Hsph1, Gdnf, Afg1l, Nppb, Sys1, Pradc1, Fcgr1, Eif1a, Marchf10, Heatr6, Rubcnl, Fgl1, Aebp2, Hsd11b1, Wwc1, Zswim8, Txnip, Mtmr4, Arfgap1, Sh3bp4, Ipmk, Iqub, Prkcb, Macroh2a2,
Hook1, Sptssa, Ppp2r3c, Pou3f3, Klhdc2, Fam180a, Dusp15, Foxd4, Alg5, Top3a, Immt, Mat1a, Ttll1, Klhl2, Prr7, Cacul1, Kcnip3, Man1c1, Commd8, Tapt1, Elane, Pcdhac2, Fzd3, Thbs2, Ca1,
Agtpbp1, Wdr70, Vav1, B230104I21Rik, Gm10306, Derpc, Colec12, Tppp, Lrrc14b, Enpp3, Efemp1, Gfap, Il3ra, Dpep1, Rab4b, Acvr1c, Pask, Ttc21b, St6galnac3, Mup11, Mospd3, Iigp1c, Nme3, Etfdh, Slc30a3,
Bscl2, Mfap1a, Lrtm1, Eid2, Tmem44, Gm9945, Cyp2c39, Lilrb4b, Pctp, Gm20489, Dnai7, Rnf113a2, Sertad2, Abcf1, Tfap4, Sorcs2, Dnhd1, Tpr, Pkn3, Fbln2, Adamtsl3, Krt19, Cyc1, Atp6v0a4, Siglece,
Stil, Stoml1, Cd46, Gm38303, Igsf8, Mlh1, Zzz3, Bbs1, Plxna1, Tmem39b, Sh2d7, Tceal8, Rpl38, Ndufb6, Prxl2a, Immp2l, Ublcp1, Vstm4, Scrt2, Otor, Stard10, Akr1c18, Cradd, Appl1, Tm4sf19,
Dgka, Ccdc160, H2-T10, Doc2b, Mterf3, Itprid1, Timp4, Abcc12, Jak1, Adcyap1, Taf1d, Zfp120, Cbfa2t2, Slc6a13, Traj20, Cx3cl1, Spata19, Mfsd6, Ntn4, Pheta2, Dmrta2, Ap5m1, Rbm12b1, Krabd3, Cd1d1,
Adam10, Bap1, Slc16a10, Gpn1, Slc10a7, Lipf, Atp7a, Baz2b, Arih2, Dnaaf4, Tmem256, Zdhhc3, Tax1bp1, Cdk5rap3, Tmem132a, Ube2h, Cep63, Zfat, Hoxa4, Zfp821, Fbxo44, Zfp169, Rnf144b, Cfap100, Moap1,
Fgd4, Gpr158, Ccs, Map4k4, Clec1b, Ltv1, Sptlc2, Vdac1, Cxcl13, Btg3, Enox1, Slc3a1, Elp4, Traj16, Oscar, Mgat4f, Stxbp4, Lrrc52, Anks1, Ecrg4, Alpk1, Gdpd4, Zfp1008, Rwdd2b, Grifin,
Klhl35, Tmem41b, Spc24, Tmem121b, Zrsr2, Slc9a4, Kcnj15, Zfp345, Gm9925, Mal2, Yju2b, Sema6a, Kcmf1, Sik1, Mitd1, Abhd16b, Nfib, Smim11, Crym, Gtpbp10, Gm20696, Dph5, Bhmt2, Or51i1, Glod5,
Cdc26, Ifi209, Trim72, Ythdf1, Gon4l, Or52b1, Sephs2, Atp2b2, Ttc39d, Klra5, Gm20441, Echdc3, Ipo4, Pstpip1, Spmap2l, Stk16, Pcnx1, Phf3, Lin28b, S100a3, Ush1c, Gpihbp1, Pdp2, Dnajc28, Cplx3,
Spg21, Polr2g, Rps3, Olfml2b, Afap1, Sarm1, Cd180, Gm6812, Mmp13, Aqr, Abhd6, Utp20, Cntfr, Slc49a4, Cc2d1a, Lman2l, Abhd12, Casq2, Cdkl1, Gm10684, Klhl33, Gpatch8, Chmp2b, B2m, Cdc73,
Pdzrn4, Rnpep, Dipk2b, 9930022D16Rik, Dpf3, Nudt12, Maoa, Kpnb1, H2ac20, Slc22a5, Gtse1, Cd244a, Mylpf, Gltpd2, Lrfn1, Tecpr2, Fahd2a, Fyco1, Tmt1a, Morf4l2, Ctcfl, Sit1, Cmip, Apoa1, Plau,
Mrpl30, Proc, Erp29, Pi16, Fbxl20, Bmerb1, Serpinb1a, Wdr5, Rabep1, Spns3, Mvk, Rmnd5b, Oga, Umps, Gale, Cop1, Cep85l, Ttpal, Adgrl2, Plcxd2, Tfg, Ifitm10, Ndufb7, Fmo5, Det1,
Mrps33, Adamtsl4, Hlx, Bcl2a1a, Csde1, Gm14403, Cenpa, St7, Kcnd2, Rbp1, Hmg20b, Zfp511, Ms4a20, Ror2, Kcna7, Eps8l1, Prrc2a, Mtrf1, Fam91a1, Chrnb2, Sdhc, Timm29, Slc25a27, Zkscan14, Rab17,
Gpr75, Bmx, Mlkl, Ddt, AW554918, Zfp41, Tmem150c, Slc16a5, Psmc4, Rassf7, Bnip2, Togaram1, Tnfrsf4, Itgbl1, Amz2, Polr2m, Clec4b2, Ckb, Tssk2, Trak1, E130114P18Rik, Pabir2, Prr29, Gga1, Sfxn2,
Dennd1a, Dlat, Myo15a, Rgp1, C130073F10Rik, Aldh1a3, Gm10775, Elobl, Smpd2, Hoxa7, Klf8, Itpr3, Schip1, Myo1b, Katnbl1, Tor1a, Lamb1, Meioc, Kif3b, Tgm1, Dynlt1, Pcdhga5, Yaf2, Senp1, Pex26,
Dennd5b, Phkg2, Gm17482, Rps20, Bzw1, Pcdhga10, Dennd11, Klhl11, Unc119, Plcb2, Zfc3h1, Atp11a, Ugt3a2, Supt7l, Prss44, Npm1, Ulk4, Gpx6, Angptl4, Csmd2, Naglu, Zrsr2-ps1, Hif1an, Pcbd1, Zfp383,
Vps33a, Zc3h12c, Wapl, Hamp2, Septin1, Cenpx, 4921513I03Rik, Ccnyl1, F930017D23Rik, Trbj1-2, Gpr17, Kcnk12, Rpl18, Ms4a7, Cdkn2d, Bud31, Cltc, Ube2l3, Qtrt2, Mobp, Ugt2b5, Atp6v1d, Pdcd2l, Ppm1m, Osgin2
